cellular transition metal ion homeostasis (GO:0046916)
Danio rerio, FishEnrichr library GO Biological Process 2018

Set type: genes annotated to a Gene Ontology biological process

Genes (23):
abcb7 atox1 atp6v0d1 atp7a fxn hamp htt iscub mt2 scara5 slc30a9 slc39a10 slc39a13 slc39a14 slc39a4 slc39a5 slc39a6 slc39a7 slc39a8 slc40a1 tfr1a tfr1b vma22
